GO term: cell activation
Species: Sus scrofa
Database: Gene Ontology annotations
Description: A multicellular organismal process by which exposure to an activating factor such as a cellular or soluble ligand results in a change in the morphology or behavior of a cell.
Identifier: GO:0001775
Parent terms: is a cellular process; is a multicellular organismal process
Child terms with annotated genes: cell activation involved in immune response (105); egg activation (8); skeletal muscle satellite cell activation (2); platelet activation (33); keratinocyte activation (3); endothelial cell activation (5); leukocyte activation (283); glial cell activation (15); fibroblast activation (3)
Aspect: biological process
Further genes annotated only to more specific terms: 332
Evidence codes: IBA biological aspect of ancestor; IEA electronic annotation; ISS sequence or structural similarity

Genes annotated directly (4):
- PLCG2 (phospholipase C gamma 2): involved in, IEA
- CD24: involved in, IBA; IEA
- CCL3L1 (chemokine (C-C motif) ligand 3-like 1): involved in, ISS
- SYK (spleen associated tyrosine kinase): involved in, IEA
